phosphatidylserine decarboxylase activity
Bos taurus, Gene Ontology annotations

Catalysis of the reaction: H+ + phosphatidyl-L-serine = CO2 + phosphatidylethanolamine.

Identifier: GO:0004609
Parent terms: is a carboxy-lyase activity
Aspect: molecular function
Evidence codes: IBA biological aspect of ancestor; IEA electronic annotation; ISS sequence or structural similarity

Genes annotated directly (2):
- GOT1 (glutamic-oxaloacetic transaminase 1): enables, IEA
- PISD (phosphatidylserine decarboxylase): enables, IEA; ISS; IBA
